Organism: Escherichia coli K-12 MG1655
Source: iModulonDB, dataset precise1k
Method: independent component analysis of an RNA expression compendium
Expression variance explained: 0.09%

Member genes:
- ypaB (b4605): protein YpaB

iModulon: ypaB iModulon
Function: Unknown
Category: Uncharacterized
